Organism: Homo sapiens
Source: DSigDB
Evidence: approved drug, PubChem bioassay activity

Targets (1):
- FDPS (farnesyl diphosphate synthase)

Compound: ALENDRONATE SODIUM
